Organism: Homo sapiens
Source: Probes & Drugs

Targets (4):
- KDR (kinase insert domain receptor): cellular pActivity 6.46
- KIT (KIT proto-oncogene, receptor tyrosine kinase): cellular pActivity 6.67
- PDGFRA (platelet derived growth factor receptor alpha): cellular pActivity 7.85
- PDGFRB (platelet derived growth factor receptor beta): cellular pActivity 6.47

Compound: PD134477
